Organism: Homo sapiens
Source: Harmonizome dataset Achilles Cell Line Gene Essentiality Profiles
Set type: cell line
Association: gene-cell line associations by sensitivity of cell line to gene knockdown
Measurement: relative cell proliferation

Increased fitness (227):
ISX, COX10, RASGEF1C, SMARCA4, TNFSF12, CSTB, ZNF490, PAN2, NAPA, AP1S2, CD3G, ITGA6, PPP1R14C, DSCAML1, RASL10A, NEDD4, PBX2, MLEC, JUP, NDUFS7, HHAT, ZNF714, HPD, MUL1, ADH1B,
RNF146, TRAF1, POMC, MS4A2, UBE2D1, TEAD3, OTUB2, TNS3, PAPSS2, FGF17, HNRNPA2B1, LIPE, ASGR1, ZBTB26, MAN2A2, RBP4, FARS2, CTU1, PIK3R2, TNFRSF14, RAD9A, TNPO2, CD248, CAB39, ADRA2A,
WDR44, OR1S1, DFFA, OR2H1, UBAC2, PPIL1, ATP2B1, UQCRC2, IL1B, ZNF573, CHRD, INA, TPMT, FREM1, PTGER3, ATP5F1EP2, OR1S2, EVPL, TTLL4, MRGPRF, PNLIPRP1, TIPRL, PDK2, FBP2, ZNF273,
ERG, CELF3, TMEM33, PIK3R1, CABLES1, ZNF845, TADA3, PCDHB9, HIC1, MXD3, VPS13B, NR1H2, TSPO, NR5A1, ARPC1A, METTL14, PIK3R5, H3C10, CKM, CBR1, TMEM209, ITGA9, CES5A, ZNF320, NDUFB2,
MEST, HOXA9, DUSP18, EPC1, WFDC10B, EIF2D, DMBT1, WDR54, EID2, SRP19, USP2, GK, RICTOR, COPE, TAS2R20, KDM5D, CAPN12, MPPED1, GPR174, UGT2B15, COL11A1, COX11, SEMA7A, SUPV3L1, POLR2C,
PFAS, TSC2, RHEB, ITGA7, GFUS, NFAT5, ZNF281, WWP2, ABHD14A, SLC27A5, CAP1, PDP1, FAF2, LRP6, POFUT4, METAP1, EXOSC2, PTPN6, S100A7A, CHST1, FRAT1, ZNF595, THADA, RNF152, ANOS1,
FOXD3, PTPRM, PDE3A, ALG12, PPP4R1L, TIMP3, PSMC5, PLSCR4, UGT2B4, ZNF525, MTNR1B, ATXN7, CCL14, BCKDHA, LIMS1, SORD, ESX1, MOS, DDB2, PSME1, OR3A3, GPN3, HCCS, MAN2A1, TRIM36,
CLCNKB, MSMO1, ATP2C2, CXCL2, ATN1, RRAGB, GUCA1A, ATP6V0E2, CAPN2, HOXA4, SOCS6, PPP2R3B, GRSF1, OXCT1, UCHL3, NPC2, TAL1, NTRK1, ATF4, EIF4B, SYT1, ANK1, BCAS2, SP7, CWC15,
CPLANE2, PECAM1, TUBG1, MBIP, LOXL4, EBP, FER, RALGAPA1, RFC1, ENO1, HSPA14, VPS37A, DIMT1, EXOC2, NRP2, SLC41A1, PRPF3, BRCC3, NUCB1, CCL21, HPCA, AQP3, LOC93432, POLR1B, L3MBTL4,
ENC1, ARL3

Decreased fitness (203):
CACNG2, MAP3K1, RAB34, FXYD2, WWOX, PCSK6, PPP1CA, NFKBIB, JAG2, GTF2F1, WHR1, TMPRSS11D, TFDP2, RHOV, PLK3, KIT, BTK, CIB3, PLCB4, ARHGAP17, AGPAT2, SOX30, ZNF581, BCORL1, SLC35A4,
GAL, CPB2, PAN3, DNTT, USP37, MMP15, ALX4, ERF, PKD2L2, RAB9A, TNFAIP8, ULK2, CDKN1C, HMGCS1, DNAJC10, AK1, KDM3A, SLC10A5, TSPAN17, PCLO, RANBP9, PRPSAP2, TMEM14A, LYPLAL1, AJAP1,
EXOSC4, PON1, TXNRD1, ZNF623, LOC441528, GABRA3, GSC, G6PC2, SLC31A1, CAMK1G, CREG1, TNFRSF10D, COL13A1, ZNF692, CHN2, MAP6, KCNE4, OGFOD2, RNPEP, TFAP2E, ROBO3, CASK, GPR65, AGA, GRIA4,
CCL19, CD200R1, SOX5, KIFC1, RNF39, IGF1, CD7, LOC390877, CNP, BMAL1, KCNH8, PPT1, TANK, EPHA6, PRKG2, TRIM54, PTPRCAP, MAP3K7, GRK1, FH, PRSS36, ZNF454, BRPF3, ADPRHL1, SLC18A2,
ARSL, HTR4, VILL, KDM4A, AGTR1, DLX1, UIMC1, NRG1, THBS1, SMAD9, POP1, SCUBE3, CSNK2B, PGF, RAD23A, OR2B2, ZNF563, MSC, NUDT7, OTUD7A, ACSL6, NAV3, NMRAL1, ADPRH, KPNA3,
SP4, BAG1, POLE2, SPINK1, ING2, TOPORS, CHEK2, DDX4, MCM6, NAA20, SEC24C, ERBB3, STAMBPL1, SMPD1, EML2, GEN1, XYLB, PTGR2, BAAT, G2E3, PEG3, IRS2, ADORA3, PRKG1, TAP2,
SENP3, PCDHB11, ZKSCAN4, ZBTB22, ANXA3, MAST4, ADGRL2, PSMB7, CLCN1, AIFM3, FBXO34, MMP8, WNT1, DSTYK, HES6, DHX36, NCR1, DMTF1, CDS1, FUS, APOBEC3H, STYX, NT5M, RHBDD3, PDAP1,
NOTCH3, ZNF358, MAP4K3, SCN1A, ZNF766, CDH13, PPP1R16A, GRK4, ACSS1, TUFT1, THOP1, SLC6A18, PRSS30P, MED16, HNRNPU, AFG3L1P, MECP2, LZIC, USP20, SYNPR, DMRT3, PRSS35, ZNF93, MMP21, F11R,
MYLK3, PRKY, ABCA7

Set: LN215
Human glioblastoma cell line. (BRENDA Tissue and Enzyme Source Ontology, BTO_0004456)
